Organism: Homo sapiens
Source: miEAA, NPInter precursor

microRNAs (1):
- hsa-mir-411

microRNA set: NONHSAG036401
